Transcription factor: gt (giant)
Species: Drosophila melanogaster
Database: TransmiR v3, ChIP-seq

Level 1: binding at a predicted promoter (19):
- dme-bantam
- dme-mir-10404
- dme-mir-11
- dme-mir-2281
- dme-mir-2491
- dme-mir-276a
- dme-mir-2b-1
- dme-mir-4944
- dme-mir-4946
- dme-mir-4949
- dme-mir-4953
- dme-mir-7
- dme-mir-92a
- dme-mir-92b
- dme-mir-965
- dme-mir-997
- dme-mir-998
- dme-mir-9a
- dme-mir-iab-8
